Lodder-Merla syndrome type 1 with impaired intellectual development and cardiac arrhythmia
Caenorhabditis elegans, Alliance of Genome Resources disease annotations

A syndrome that is characterized by delayed psychomotor development, severe intellectual disability with poor or absent speech, and bradycardia and/or cardiac sinus arrhythmias and that has material basis in homozygous or compound heterozygous mutation in the GNB5 gene on chromosome 15q21.

Identifier: DOID:0081008
Synonyms: GNB5-related intellectual disability-cardiac arrhythmia syndrome; IDDCA; intellectual developmental disorder with cardiac arrhythmia
Parent terms: is a autosomal recessive disease; is a intellectual disability; is a syndrome; is a Cardiac Arrhythmias; is a Psychomotor Disorders
Evidence codes: IEA electronic annotation

Associated genes (1):
- gpb-2 (Guanine nucleotide-binding protein subunit beta-2): implicated via orthology, IEA based on GNB5 (Hsa)
